Organism: Rattus norvegicus
Source: Gene Ontology annotations
Aspect: molecular function
Evidence codes: IBA biological aspect of ancestor; ISO sequence orthology

Genes annotated directly (2):
- Klrd1 (killer cell lectin like receptor D1): enables, IBA; ISO
- Klrc1 (killer cell lectin like receptor C1): enables, ISO

GO term: HLA-E specific inhibitory MHC class Ib receptor activity
Combining with a MHC class Ib molecule of the HLA-A subclass to mediate signaling that inhibits activation of a lymphocyte.
Identifier: GO:0062082
Parent terms: is a inhibitory MHC class Ib receptor activity
